microRNA set: positive regulation of lymphocyte proliferation
Species: Homo sapiens
Database: miEAA, miRPathDB GO Biological process mature

microRNAs (12):
- hsa-miR-126-3p
- hsa-miR-135a-5p
- hsa-miR-145-5p
- hsa-miR-146a-5p
- hsa-miR-184
- hsa-miR-187-3p
- hsa-miR-21-5p
- hsa-miR-34a-5p
- hsa-miR-34b-5p
- hsa-miR-34c-5p
- hsa-miR-451a
- hsa-miR-9-5p
